Transcription factor: ELF5 (E74 like ETS transcription factor 5)
Species: Homo sapiens
Database: ChEA3 tissue library, circulatory
Content: genes co-expressed with the factor in samples of this tissue

Co-expressed genes (300):
FXYD3, AC093826.1, AL645728.1, ZNF157, RP11-19G24.2, RP11-325O24.5, SEC14L4, ASZ1, RUNX3, AL049794.1, RPS15AP16, PIK3R6, WFDC8, PBX4, CXCR6, AC098614.1, RP11-507M3.1, ODCP, AC145141.1, BATF, AC093106.6, PAEP, EREG, P2RY10, AL049758.2,
CD247, CTD-3193K9.1, AP001052.1, CALM1P1, RPL23AP89, RP11-377K22.2, RP5-1052M9.1, RPL17P2, RPS27P25, ATP5MKP1, RP11-67P15.1, ZSCAN10, RP11-346C16.4, IGHVII-23-1, RP11-486A14.1, CTD-2218G20.1, STMND1, RPL11P5, RPS20P21, WNT10A, GZMK, EXD1, FAUP2, RPL34P6, MIA,
UGT2B4, RP3-507I15.1, RPS27P22, CTB-2L9.1, RPS7P6, RP11-553E24.1, RP11-402P6.3, RP11-402P6.4, RP5-1106E3.1, RPL37P25, AC090602.2, LINC03040, MAGEB10, NEU4, RPL23AP69, RPL34P1, FAM178B, RP11-302F12.1, IGHVII-44-3, ATP1B4, FASLG, ICOS, AC073610.5, RP11-325E5.4, SLIRP-OT1,
AL355480.4, FANCD2OS, TERB1, RPL31P50, CTC-340A15.1, RP11-389O22.4, RP1-249H1.3, RP11-332E4.1, NBPF9, AL353662.1, CTD-2186M15.1, RP11-346C16.1, RP11-345J4.6, AC002075.4, AC004953.1, MORF4L1P5, AC093142.2, RPS27P14, SH2D2A, FTLP6, RPL6P27, BIK, RP11-10F11.4, AC019129.1, NBPF17P,
RPS20P24, AC079922.2, TPRG1, RP11-269C4.1, SUN3, RP11-20O24.1, RP11-6C10.1, AC098831.4, SAP18P2, CD2, RP11-347C18.1, RPL12P47, HAUS3, OR4A14P, RP11-302F12.4, SNRPFP1, RP11-416H1.1, RP11-1079K10.1, ELOCP29, RPS20P1, RP3-476K8.4, RP11-445N18.3, DBIP1, RP1-232L24.1, WASHC2EP,
RP11-388B24.4, TBX4, PA2G4P4, RPL23AP38, CD6, DTHD1, NBPF2P, AC009413.2, RPL37P15, RP11-55K22.2, AC013404.1, NCF1C, RP11-405L18.4, RPL34P18, RP11-25I15.1, CREM, RP11-415I12.1, RP11-339A11.1, AC079741.2, RPL21P43, RP11-543P15.1, H3P44, COX7A2P2, RP4-654H19.2, RP11-283C24.2,
RRN3P2, SRRM1P3, PLA2G2C, RP11-208P4.1, RP11-174N3.4, SNTN, AC007383.6, BCL11B, BARX2, RP11-53I6.1, ADAM1B, SPATA31A7, RPS20P2, SLC39A5, TPSB2, PTMAP8, AP006285.1, AP006285.2, CIR1P1, RPL34P31, FUT3, CTC-209L16.1, RP3-423B22.5, SCTR, AC007347.1,
ARL6IP1P2, RP11-351E7.2, KRT8P30, RP11-216N21.2, ZEB2P1, ELOCP33, RPL10P14, RP11-79E3.1, RP5-1174J21.1, RP11-434J24.2, ACOXL, CALM1P2, EEF1DP6, CTB-47B8.1, RP11-496H15.2, RP1-273G13.2, RPL34P3, RPL31P28, RP11-69L16.5, RPL23AP19, FBXW10, RPS18P13, RPL32P28, RPL17P51, RPL34P34,
ELOBP2, TMPRSS3, RPL23AP73, RP11-193H5.8, EIF4A1P13, AC024082.4, RPL7P60, RP11-435F13.2, HMGN2P10, RP5-837I24.5, RPL3P13, TTLL9, RPL23AP27, RPL17P22, ELOCP2, IL12RB1, PIWIL1, RPS20P10, CYP17A1, RP1-180M12.1, CTB-1048E9.7, SMIM35, RPL12P24, RP13-198D9.4, SLC36A3,
RP11-227H15.7, ILDR1, RPL18AP15, RPL37AP8, EEF1A1P41, NBPF12, CTD-3214H19.12, RP11-318C24.1, RPL30P5, RP11-218F4.2, CLEC5A, RP11-543B16.1, RP11-57C19.2, RP11-115A15.2, RP11-289K10.1, RP11-402L1.12, RPS3AP42, TLCD3B, RP5-882O7.1, RPL23AP32, RP11-674I16.2, AC133965.1, RP11-383G6.4, RPL10P3, RP11-360D2.2,
STAT4, CORO1A, RP11-1042B17.2, GJB2, AL928654.7, RPL36AP55, RPSAP21, RPS5P2, DIRAS2, RP1-181J22.1, RP5-1099D15.1, TVP23BP1, CD96, AC006335.11, CTD-2301A4.1, AC079354.6, AC013429.5, AP000936.1, KRT42P, MBIP, RPL7P29, ASIC4, GZMA, RPS15AP17, RP11-175B9.3,
NDUFB9P2, CSKMT, RP11-531F16.3, RPS27P23, MOG, CD48, RPL19P14, AC009362.2, MGC2752, RP1-76C18.1, LIN28B, CALCB, CLEC2D, RPL23AP72, RP11-234N17.1, SPMIP5, CTD-2061E19.1, FAR2P3, RP11-156G14.6, RP11-126M14.1, RP11-159F24.2, TMPRSS7, RP11-1042B17.1, RPL37P4, RP11-390K5.1
